# GO0014732 skeletal muscle atrophy

Organism: Rattus norvegicus
Source: miEAA, miRWalk GO mature

microRNAs (2):
rno-miR-23a-3p, rno-miR-27a-3p
